microRNA set: Slc12a6
Species: Mus musculus
Database: miEAA, NPInter mature

microRNAs (18):
mmu-miR-137-3p, mmu-miR-16-1-3p, mmu-miR-182-5p, mmu-miR-186-3p, mmu-miR-18a-3p, mmu-miR-18b-5p, mmu-miR-30a-3p, mmu-miR-30e-3p, mmu-miR-34a-5p, mmu-miR-34b-3p, mmu-miR-34c-3p, mmu-miR-449b, mmu-miR-450b-3p, mmu-miR-493-3p, mmu-miR-494-3p, mmu-miR-503-3p, mmu-miR-682, mmu-miR-96-5p
